# RMRP

Organism: Homo sapiens
Source: miEAA, NPInter precursor

microRNAs (3):
hsa-mir-210 hsa-mir-206 hsa-mir-122
